Organism: Macaca mulatta
Source: Gene Ontology annotations
Aspect: biological process
Evidence codes: IEA electronic annotation

Genes annotated directly: involved in, IEA (6):
CYP1B1, CYP1D1, CYP1A2, CYP17A1, CYP21A2, CYP1A1

Further genes annotated to more specific terms (68):
ACP3, ACSS2, ADH1A2, ADH1B, ADH4, ADH6, AKR1A1, AKR1B1, AKR1C1, AKR1C2, AKR7A2, ALDH1B1, ALDH3A2, ALPL, AWAT2, CACNA1H, CBR4, CEL, CES2, CYP11A1, CYP11B1, CYP11B2, DGAT1, DGAT2, DHRS3,
DHRS7, EDNRB, GDE1, GDPD1, GDPD3, HAO1, HSD11B2, HSD17B6, LIPE, LOC100424103, LOC106996453, LOC699486, LOC711440, LOC713150, LOC713738, LOC722798, LRAT, NAAA, NAPEPLD, PARK7, PECR, PLB1, PNLIP, PNPLA2, PNPLA4,
RBP4, RDH10, RDH11, RDH12, RDH13, RDH14, RDH16, RDH8, RETSAT, RPE65, SDR16C5, SDR9C7, SULT1B1, SULT1C4, SULT1E1, SULT2A1, THTPA, TPK1

GO term: primary alcohol metabolic process
The chemical reactions and pathways involving primary alcohols. A primary alcohol is any alcohol in which a hydroxy group, -OH, is attached to a saturated carbon atom which has either three hydrogen atoms attached to it or only one other carbon atom and two hydrogen atoms attached to it.
Identifier: GO:0034308
Synonyms: monohydric alcohol metabolic process; primary alcohol metabolism
Parent terms: is a alcohol metabolic process
Child terms with annotated genes: ethanol metabolic process (6); ethanolamine metabolic process (2); thiamine metabolic process (3); glycolate metabolic process (2); farnesol metabolic process (3); aldosterone metabolic process (4); phytol metabolic process (2); primary alcohol biosynthetic process (7); primary alcohol catabolic process (10); cortisol metabolic process (7); retinol metabolic process (40); doxorubicin metabolic process (8); N-acylethanolamine metabolic process (5)
